GO term: cytoplasmic stress granule
Species: Candida albicans SC5314
Database: Gene Ontology annotations
Description: A dense aggregation in the cytosol composed of proteins and RNAs that appear when the cell is under stress.
Identifier: GO:0010494
Synonyms: cytoplasmic mRNP granule; stress granule
Parent terms: is a cytoplasmic ribonucleoprotein granule
Aspect: cellular component
Evidence codes: IBA biological aspect of ancestor; IDA direct assay; IEA electronic annotation

Genes annotated directly (8):
- TPK2 (cAMP-dependent protein kinase catalytic subunit): located in, IDA PMID:39998251
- DCP2 (decapping enzyme complex catalytic subunit): located in, IDA PMID:22056521
- KEM1 (chromatin-binding exonuclease): located in, IDA PMID:22056521
- BCY1 (cAMP-dependent protein kinase regulatory subunit): located in, IDA PMID:39998251
- TPK1 (cAMP-dependent protein kinase catalytic subunit TPK1): located in, IDA PMID:39998251
- CAALFM_C111860WA (uncharacterized protein): located in, IEA
- EDC3 (Edc3p): located in, IDA PMID:22056521; IEA
- DHH1 (DExD/H-box ATP-dependent RNA helicase): located in, IDA PMID:22056521 | is active in, IBA

Genes annotated directly: is active in, IBA (9):
CAALFM_C300130CA, NRP1, CAALFM_C206320WA, CAALFM_C103370WA, DBP5, PRP24, TIF, CAALFM_C604290WA, CAALFM_C602690CA
